GO term: alternative oxidase activity
Species: Candida tropicalis MYA-3404
Database: Gene Ontology annotations
Description: Catalysis of the oxidation of ubiquinol by diverting electrons from the standard electron transfer chain, transferring them from ubiquinol to oxygen and generating water as the product.
Identifier: GO:0009916
Parent terms: is a oxidoreductase activity, acting on diphenols and related substances as donors, oxygen as acceptor
Aspect: molecular function
Evidence codes: IEA electronic annotation

Genes annotated directly (2):
- AOX2 (Aox2p): enables, IEA
- AOX1 (Aox1p): enables, IEA
